phosphatidylinositol 3-kinase complex, class III, type I
Bos taurus, Gene Ontology annotations

A class III phosphatidylinositol 3-kinase complex that is involved in autophagy. In budding yeast, this complex consists of Vps30p, Vps34p, Apg14p and Vps15p.

Identifier: GO:0034271
Synonyms: autophagy-specific phosphatidylinositol 3-kinase (PtdIns3K) complex
Parent terms: is a phosphatidylinositol 3-kinase complex, class III
Aspect: cellular component
Evidence codes: IBA biological aspect of ancestor

Genes annotated directly (3):
- BECN1 (beclin 1): part of, IBA
- PIK3C3 (phosphatidylinositol 3-kinase catalytic subunit type 3): part of, IBA
- BECN2 (beclin 2): part of, IBA
